Aberrant Crypt Foci
Rattus norvegicus, Rat Genome Database disease ontology annotations

Clusters of colonic crypts that appear different from the surrounding mucosa when visualized after staining. They are of interest as putative precursors to colorectal adenomas and potential biomarkers for colorectal carcinoma.

Identifier: DOID:9005100
Parent terms: is a pre-malignant neoplasm
Evidence codes: IDA direct assay; IEP expression pattern; ISO sequence orthology

Genes annotated directly (10):
- Tgfb2 (transforming growth factor, beta 2): treatment, IEP PMID:17293967
- Gsk3b (glycogen synthase kinase 3 beta): treatment, IDA PMID:23554136
- Mapk3 (mitogen activated protein kinase 3): ISO PMID:23467982
- Apc (APC regulator of WNT signaling pathway): ISO from CTD PMID:14507667
- Gcg (glucagon): ISO from CTD PMID:22323126
- Fos (Fos proto-oncogene, AP-1 transcription factor subunit): IEP PMID:1576709 | treatment, IDA PMID:8449605
- Ptch1 (patched 1): ISO PMID:22945423
- Myc (MYC proto-oncogene, bHLH transcription factor): treatment, IDA PMID:8449605
- Mapk1 (mitogen activated protein kinase 1): ISO PMID:23467982
- Ctnnb1 (catenin beta 1): ISO from CTD PMID:10965019
